Organism: Homo sapiens
Source: Probes & Drugs

Targets (13):
- GABRA1 (gamma-aminobutyric acid type A receptor subunit alpha1): biochemical pActivity 6.66
- LYN (LYN proto-oncogene, Src family tyrosine kinase): biochemical pActivity 5.13
- TEK (TEK receptor tyrosine kinase): inhibitor; biochemical pActivity 8.85; cellular pActivity 9.02
- DDR2 (discoidin domain receptor tyrosine kinase 2): inhibitor; biochemical pActivity 8.89; cellular pActivity 8.35
- KDR (kinase insert domain receptor): biochemical pActivity 5.8
- EPHB6 (EPH receptor B6): biochemical pActivity 4.92
- FLT4 (fms related receptor tyrosine kinase 4): biochemical pActivity 6.36
- DDR1 (discoidin domain receptor tyrosine kinase 1): inhibitor; biochemical pActivity 9.4; cellular pActivity 8.52
- TIE1 (tyrosine kinase with immunoglobulin like and EGF like domains 1): inhibitor; biochemical pActivity 9.05; cellular pActivity 8.57
- STK10 (serine/threonine kinase 10): biochemical pActivity 8.23
- ADRB3 (adrenoceptor beta 3): biochemical pActivity 5.15
- OPRK1 (opioid receptor kappa 1): biochemical pActivity 6.9
- TMEM97 (transmembrane protein 97): biochemical pActivity 6.01

Compound: BAY-826
